# OCUM-1

Organism: Homo sapiens
Source: Harmonizome dataset Klijn et al., Nat. Biotechnol., 2015 Cell Line Gene Expression Profiles
Set type: cell line
Association: gene-cell line associations by differential expression of gene across cell lines
Measurement: gene expression by RNA-seq

cell line derived from stomach (Cancer Cell Line Encyclopedia)

High expression (1076):
COX5A, FAM219B, ULK3, PTPN9, MPI, IMP3, SIN3A, SNUPN, SCAMP2, GPX2, RPP25, SNX33, RAD54B, RAB11A, KIF13B, PPCDC, MXD1, COMMD4, MTFMT, MAN2C1, FAM234A, NPTN, ERN2, PPP1R36, PARP4,
SUCLA2, ERO1A, ABHD2, ARIH1, GSKIP, GPR35, ABHD17C, EDC3, IFT88, CLK3, BMP4, LRCH1, PLEK2, FRRS1, XPO4, PPP1R12B, HLCS, NDFIP1, TRAK1, S100A4, CALML4, TMEM164, CIDEC, CRYL1, SLC2A1,
RNF111, CANT1, CDC42BPB, ARHGAP5, LOC100128908, GREB1L, ZDHHC20, GDPGP1, RCOR1, LIPH, DLST, CNNM4, NDRG2, CDC42BPA, ALDH18A1, CYP3A5, BTBD7, GSAP, ZC2HC1C, CDC34, DHRS1, RNF149, ATG16L1, TMC7, NUMB,
UBE2I, GRTP1, SEMA4B, DPYSL2, PRMT2IP, FMO5, SENP8, ABHD14A-ACY1, CTDSPL, NAA30, SLK, CSK, HAS3, ACY1, ARF6, SEMA4G, SCD, MAP2K5, PSEN1, DNAJC15, C14orf119, DHRS12, MSLN, AP5M1, MISP,
DIAPH2, ACBD5, XIAP, ROCK2, MSRA, STEAP2, EEPD1, SPNS2, PCOTH, PPP2R5C, EGLN3, TJP3, NR1H3, ACOT11, UBL7-DT, TRIM27, CSTB, PAQR8, LMO7, ITPK1, ARID3B, ADD3-AS1, METTL25, TNFRSF10C, FGD5,
MPZL3, DTX2, S100A11, TBC1D8B, ASPRV1, USP3, SNORD89, SPATA7, CEMIP, KCNRG, FHIP1B, ZBTB1, DECR2, ADAMTSL5, MIR4469, DAD1, FAM169A, INTS14, USP3-AS1, MIPEP, MAPK3, RDH11, TMEM253, PLCD3, CLPX,
CEACAM1, CYP2S1, MLH3, SPHK2, GAN, AAGAB, PIWIL4, FAM151A, ZKSCAN1, RBM41, UBL7, CLN6, SPATA13, KALRN, FAM13A-AS1, ZSWIM5, BAIAP3, RAB10, LYSMD4, ARSD, ZNF219, DUSP18, UST, SEC23IP, INF2,
LRP10, ELOVL1, GLB1L2, GCOM1, ANP32CP, WDR20, MRPS6, SPRY2, PKM, NOXO1, B3GNT2, MIR4720, ALAS1, NOS3, PPARA, SFMBT1, SLC3A1, TMEM135, C1QTNF9B, ZDHHC9, SLC2A1-DT, ANK1, POFUT3, PIAS1, EFL1,
NEMF, VILL, DMTN, SLC5A3, IQUB, ATP7B, WFS1, OTUB2, DNM2, SYPL1, LNX2, ATE1, AVL9, PIK3C2B, ARHGAP32, CSNK1G1, DGAT2, FAM13A, AHNAK2, HECTD1, ACOX1, CYB5B, NAPEPLD, PLEKHM1, RALA,
CIPC, FUT2, NAT1, VPS36, ATG9B, CA13, PRAG1, CLIP2, ARHGEF40, TM9SF2, SH3BGRL2, TMEM102, PON2, RNASE4, TST, MYO1E, PTPN3, TIRAP, TMT1B, SPTLC2, PDE12, CLVS1, ERCC5, HDHD3, TOGARAM1,
AREL1, GSDMA, POLR2M, GSTK1, FCGRT, KHNYN, RREB1, MAPK1IP1L, TRIM13, IL17RE, CEP76, PPP2R2A, ARHGAP27, NUDT15, ADD3, CES2, ERICH1, FANK1, MBOAT1, TMBIM1, PLS1, MAP2K1, GRAMD1C, CLCN3, SMIM22,
TMCC1, MYL12A, SETD3, CMTM6, KLF5, VPS35L, MAGIX, LAD1, ARHGAP26, FEM1C, RDH5, SEC16B, SORL1, TPRG1L, NDFIP2, ANG, TTC12, PLEKHG3, S100A5, TLCD2, RNF170, PCSK7, TRIB1, IQCN, CATSPERQ,
GJC2, KRABD5, SLC17A5, S100A10, LOC401068, PTPN12, ARHGEF3, TTC38, THOC2, EPHB3, DLGAP1-AS2, FERMT1, DNAH3, TMEM144, FZD3, SOX4, DNASE1L1, PLEKHA1, RNF6, OSBPL3, MIR3605, VWA8, DENND4C, TMEM53, NLRX1,
HSP90AA4P, ITGB4, TMED6, STEAP1, GGH, ABHD6, PLEKHH1, BKGD, PRELID2, GSTCD, TGFBR3, PAFAH1B2, CPT2, CMTR2, UTP14C, CAMKMT, SERINC5, SNORA14B, FAM199X, CNIH1, SHB, BIVM-ERCC5, EXOC1, ANP32AP1, SLC45A3,
SULT2B1, HOMEZ, CAMK2D, IBTK, GRIP2, YAP1, MAML2, RABGAP1L, TMLHE, RDH12, ARID3C, ABHD4, DTD2, TRIP4, SLC35E4, MRPL42P5, WFIKKN1, DSG2, FOS, LDLRAD1, SUCLG2, CDKL1, L2HGDH, RIN3, SLC39A9,
LOC646999, PNKD, CPPED1, EGLN1, ABCD3, LOC390937, TOX4, ENTPD5, SNORC, GLCE, TGS1, ALG11, MYL12B, APOM, VTI1A, CCNK, LPAR5, MVP, SDCBP2, TMEM181, LOC100506499, CHMP4A, KLF3-AS1, SH3D19, RNF5P1,
EFNA2, LMBRD1, TMEM68, GCLC, TNFRSF10D, ZMYM2, FNDC3A, OXA1L, EEF2K, PAFAH2, IFNGR2, RPSAP9, AHCYL2, LRRC1, MTMR11, MTM1, PTPRB, MICU2, SLC35D1, LBR, ZNF425, ARHGAP12, LAMP1, NEIL1, CHP1,
COL17A1, STAP2, ACER2, COG6, VPS4B, TRIP11, H3P6, HSD3B7, KLF3, STN1, ZFYVE21, CYP3A7, ICE2, PEX11G, ADAM10, TMTC4, ZNF703, PDSS2, HNRNPH2, INPP1, SLC9A3, RASA3, ACAA2, GNPNAT1, HIGD1A,
SOCS6, OAS1, SMAGP, TMED10, EPHB2, MIR630, PSD3, DIS3L, TMEM219, FAT1, RHOU, PHLPP1, SHF, CTDSP1, STRIP2, NIPA1, ACAA1, ABCC1, CEMIP2, DORIP1, TMEM260, DPY19L1P1, ANP32A, SARAF, RPLP1,
BAG5, SCAMP5, SLC67A1-AS, ZDHHC3, SLC35D2, HILPDA, BCR, ARMCX5, PRR5, SMAD6, ADPGK-AS1, FEM1B, LMTK2, CTSC, PERP, ZBTB7A, CUL4A, LRRC8A, GCC2, MCU, TMEM123, SLC9A3-OT1, IQGAP1, VPS37B, CDCP1,
SERPINI1, TMEM139, RAB20, TMEM45B, SRI, ABCC3, PPM1B, DNAAF2, SLC27A4, BDH1, CMPK1, TBC1D12, DGAT1, ABCC2, GMFB, WASL, SLC16A5, AK7, ZC3H14, MIR4658, GPD1, GEM, AKR7L, RPL36A-HNRNPH2, MBNL3,
TMEM187, AGMAT, ADCK1, MTFR1, ZNF395, MPL, LOC730081, MYRF, DCUN1D3, HSPH1, RAB25, AQP11, SIAE, SAP18, BSX, WDR44, CEP170B, DLEC1, NKD1, ZNF57, USP7, SLC35A3, BROX, UBAC2, TMC4,
MIR4315-1, SLC24A1, LOC100506985, RAB40C, LOC284837, EPB41L4B, CRACD, DPP3, CCDC175, INTS6, CAPZA2, PLEKHA6, EFNA3, LOC100132215, TMTC2, ZNF774, MORC4, TTLL13, B3GLCT, LINC00482, USF3, PHLDA1, UNC93B1, TLDC2, TMEM141,
GOLGA5, MLEC, GLYCTK, BICDL3P, RAB40B, AKAP11, TRIM4, PEX11B, LOC100507546, ZNF524, PBX4, ACSL5, NUDT14, TXNIP, ARHGAP5-AS1, MINDY1, TICAM1, COLGALT2, H2AC7, PMS2P9, SLC67A1, ANXA2, CIB1, KIAA0040, PAN3,
AK3, TINF2, SMAP1, PGAP3, SMPDL3A, ASPH, C8G, NUDT4B, TMEM63A, ARRB1, VIPR1, NOTUM, AKR7A3, FRMD3, LOC100506321, GNPDA1, FBXO34, BAIAP2L1, PPP4C, FKBP1B, PUDP, IRAK2, RPL4, SEC23A, CHMP2B,
VIL1, HSPA12A, FUT4, PEX7, STX4, DNAJC22, PAK1, DPP8, GLYR1, EFCAB12, SLC52A2, TANC1, CHURC1, SEC14L2, SMIM3, CRYBG2, PRORP, ZSCAN32, GPHN, KBTBD7, FAM162A, CDK8, RSPH3, CLBA1, GAREM1,
TGDS, TOB2, ATP9B, SLC67A2, PLIN2, TNFRSF1B, ABCC6, LYPLA2, FRY, GLTPD2, MKNK2, TMEM62, PPP1R26, TRMT5, DUSP4, TOB1, MTIF3, RAPGEFL1, ALDH3A2, DNAH12, MPST, NADSYN1, ASB7, FCHO2, PDZD8,
TNIK, PPP1R13B, IL17RD, RDH10, SEPSECS, CHURC1-FNTB, PTPN4, PGRMC1, MINK1, EPB41L1, FBXL3, NOMO2, SLC39A5, CD276, SRSF8, LRP5, KRCC1, MYOM1, SCP2, TIAL1, PLBD1, PRDM10, RAB11FIP1, PALD1, BTBD8,
LACC1, MOSPD1, GGACT, CCDC122, KATNIP, MED4, CENPV, DNAJC16, MACF1, TM9SF3, MYO1D, ARL13A, PLLP, CAPN5, ETV3L, PTPN21, ETFA, BTBD1, SLC33A2, FBXL4, NAXD, DCTN6, NUDT18, BAG1, ECM1,
CALM1, CSTPP1, TCF7L2, NR6A1, PROX2, GEMIN8, NOSTRIN, SMPD3, ADPGK, HACD3, AKAP13, CYSTM1, LZTS3, SGK2, CFD, FAM185A, ALG5, PTPRH, NUBPL, ANXA2P2, AKR1C3, COQ6, MSRB1, ZFP36, PLEKHG6,
PHETA1, SYNJ2BP-COX16, FRK, YTHDF3, LY75-CD302, YJU2, CCNI2, SACK1E, FUCA1, ATP6V1D, ARL17A, AMIGO2, IRS2, SAMD12, LGALS3, GRIN2D, MIDEAS, KLC4, RRN3, FLJ44635, ITGB7, IL17D, BNIP3L, NIPAL2, MMP19,
GUCY2C, ANKRD36BP1, FUT8, SDC1, MCCC2, KCTD5, MFHAS1, PNP, MIR4315-2, STARD10, S100A6, CD9, CCDC25, ANO1, TPK1, RCAN3, MARVELD3, ANXA4, SYNJ2BP, GRAMD4, EFNB1, LOC100294341, SNAPC5, INAVA, FZD5,
AP1S1, SLC9D1, ZBTB7B, UACA, LGALS4, ZBED5-AS1, PANK1, TMEM54, COG3, GMDS, IP6K2, KLHDC2, TEP1, GRAMD1B, TRAF3, MPND, SERPINE2, ITGA10, ALDOA, SLC1A1, DNAI4, TPT1, LOC100506302, NAPG, ZSCAN12P1,
SACK1H, FBLIM1, FBXL6, DHX32, DHDH, C1GALT1, TRIM2, H3C4, TMEM87B, TRERF1, SLIRP-OT1, GSTZ1, GLIPR1L1, L3MBTL3, BORCS7, CCDC146, RAD54L2, MYH14, GTF2I, MED11, ARHGAP1, ITGA6, AP3S2, COX16, PRKX,
FOSB, H2AC6, SP1, PAM, SREBF1, MYO5B, CTTNBP2NL, KDM7A, DUSP6, DTX2P1-UPK3BP1-PMS2P11, SULT1A3, EHBP1, EGR1, TNS4, PAQR5, ROCK1P1, PLAC8, IER3, RALGAPA2, HSD17B12, RALGAPA1, CDHR5, ELOB, ARLN, HEXA,
HIGD1B, DOK4, DDC, THEM6, ZNF710, CMA1, SPATA6L, BZW1, SDR39U1, H2BC8, SP3, FUT2BP, INTS8, GSN, RABL6, CST3, SERAC1, BBS4, IRF2BP2, SLC25A34, PLCH1, FAM3C, SNORA50A, CHPF, RAB11B-AS1,
RNF43, ARAP2, PFKL, AMN, TERF2, RALGPS2, PYCARD-AS1, CTNND1, CD2AP, SPCS2P4, ZFHX2, TDP1, VTI1B, BPHL, PYCARD, PYM1, DMAC2L, ASL, KLHL28, TACC2, TMEM134, KLHL31, LOC100507258, EHF, SH2D4A,
APLN, NKRF, HNF1A, KLF6, STRN3, COG2, FBXW4P1, HGD, ALAD, TNFRSF11A, RNASET2, FHIT, TSEN2, TANK, MSRB2, LPCAT3, ATG14, KDELR1, DDR1, RC3H1, H2BC4, MEX3D, PPP1R2, CNOT11, MIR4728,
NCOR1, PIK3R1, ARPIN-AP3S2, STK39, MINDY2, CNOT7, KIAA1549, STAG2, ACOT2, OPLAH, BAMBI, TMX2-CTNND1, LOC113230, ELF1, TGIF1, RABGGTA, IGBP1, SAMD13, HKDC1, PEX13, RIMKLA, RALGDS, MIR4685, GALE, FNBP1L,
MRTFB, PDCD6IP, STK24, PATJ, MAX, TNNC1, CARNS1, MIA2, LOC648771, EGFR, FNTB, THOC3, AGPAT2, TSGA10, EFNB2, TOP1P1, RSL1D1, FGF18, CELA2B, TBC1D22A, BHLHE41, PCBD2, TMEM158, TTC5, TMEM220,
CTPS2, HSD17B11, SPG11, ORAI3, CNOT4, SLC18A2, ST7-AS2, M1AP, ABHD13, GASK1B, ZBTB42, E2F5, SDCCAG8, DHRSX, EBPL, DOCK9, SCOC, ATP8B5P, ITPRID2, LOC100288846, PTGR2, DENND1C, ZNF706, GATM, DICER1,
RPL13AP5, ZFP36L1, LINC00324, SMPDL3B, LOC100093631, MED18, PIGH, NUDT12, DIP2B, PLIN4, ARID4A, MIR1229, SYNGR2, UBE3D, MMGT1, PDZK1, CCDC120, ETHE1, CHRNE, LOC100506248, KCTD1, FGFR4, CHST15, RILP, DNAJA4,
LOC100652894, TBX6, APAF1, TSPO, MYD88, LCK, EXD2, RPS6KA1, UBR1, TMCO4, DEPP1, ARL6IP1, B3GNT1, UEVLD, RPS29, LOC100507564, EPS8L1, PHC2, MIR3656, CDC16, LRBA, DHRS4L1, FUT8-AS1, SNORD103B, ZNF75D,
SIPA1L1

Low expression (520):
PPM1K, RHEBL1, NBPF10, CEP83-DT, LOC100507599, LOC100289092, GFOD1, ADAM11, CKMT2-AS1, ODF2L, SUZ12P1, TMEM44-AS1, LOC90834, AUP1, LOC100506473, PROCA1, FZD2, NCAPH2, DGLUCY, MAP3K3, CD47, TMEM203, STIMATE, MNS1, CDK5RAP3,
NEMP1, CATSPERH, ZGLP1, HSPB6, IFIT5, TBC1D32, IFT57, RRAS2, ORMDL1, SNORD29, SNORA21, ODAD3, FSIP1, ZNF544, PCYOX1L, EID2, FTO-IT1, LINC01465, SKIC2, SCOC-AS1, SKA2, LOC100506606, SOAT1, DUBR, THAP9-AS1,
PPP5D1P, TRIM45, AMZ2, TMEM9, PFDN4, UCK1, NEU1, NBPF14, PAIP2B, COPS7B, NAP1L1, HTRA2, PLXDC1, LOC100652972, HCFC2, ZBED3-AS1, SNORD83B, AGER, CERS5, PIANP, GLIPR2, BCS1L, ALMS1, TSACC, PTCH2,
RAVER2, ELOVL5, TPST1, LOC100272217, COL11A2, ATP6V0E2-AS1, HNRNPH3, LOC100506486, MALAT1, MYLK2, DRC2, MIR4453HG, PDCD5, LOC100132731, FNBP1, WDR53, ZNF136, EID2B, GPR137, WDR46, ERI3, C1R, ZNF254, TMOD2, SNORD21,
TMEM39B, HNRNPH1, ZNF20, NUCB2, CCDC106, ARL3, GDF11, EME1, HAUS5, RNU7-1, DDX39A, AGPAT4, RPA3, RTN4RL2, FANCC, ZNF625-ZNF20, ATP10D, ARSG, TBCEL, MIR3682, NBEA, TBC1D19, MARS1, ZNF613, STAT2,
NOTCH2NLA, PRPF40B, SACS, ARID1A, COL1A1, PKD2, BNIP1, CHKB-DT, SLC4A1AP, USP19, SMAD9, HIPK2, VAMP1, WHR1, PSMC3, SYNE1, HECTD2, LOC100287497, SCPEP1, LOC100505716, EID1, RASSF8, LINC00926, SNORD56, ZC3H12C,
MST1, TSPAN4, SNORA44, HMGN3-AS1, CHD3, KIF4B, KLHL29, TRIM44, DSN1, C1QTNF6, SNORA53, AMT, LAGE3P1, SIRT2, IGFLR1, CCHCR1, SNORD14E, TROAP, PSMG3, WEE2-AS1, EIF2B3, SNORD12, HIP1, STIMATE-MUSTN1, PRPF31,
GANAB, HYCC1, DONSON, PRELID3A, CNPY3, GNAS, DYNLL2, WHAMMP1, IPO13, SNORD30, JMJD6, SNORD19B, DXO, PSMB7, CDCA7, FANCG, DNAAF1, DYNC2H1, DRAP1, SEC22C, CRELD2, GLCCI1, NXF1, ILKAP, PFN4,
CEP152, ZNF563, LOC100130950, CDK4, PAN2, MIR3610, DOCK3, ZMYM4, RFC1, SNORA64, ELMO2, GPR155, SWI5, PCGF1, PAF1, JAZF1, SNORD57, FLJ37201, MT-TM, MPP2, PNLDC1, MIR4722, SMYD5, NDRG3, GPS1,
RASGRP1, MAD2L2, TBCB, CLDND1, SNORA57, RGMB-AS1, LOC648987, KCNAB3, WDR62, MDC1, KCTD20, JARID2, CDK5RAP2, PRICKLE1, STARD9, VLDLR, AP4B1, CLK1, PPT1, PRKCSH, MAP4K1, NREP, PSMA7, C2orf68, SNORD14C,
CCDC34, MIR4690, POLR1HASP, STX5, HMGN3, WIPI1, HDAC6, ANAPC7, SPATC1L, NEB, SNORD87, AARSD1, STIP1, RFC4, FBF1, GCNT2, CEP290, SNORD104, EIF2B1, FLT3LG, LOC100507554, MSH6, BIRC5, SNORA25, ADHFE1,
PSMC3IP, LINC00938, LINC-PINT, SENP7, ITPR2, PILRA, USP49, CCDC142, SCO2, LOC642852, KPNB1, TCF19, NCBP2AS2, DZIP1L, PARP11, NLGN2, GABBR1, LAS1L, STON1-GTF2A1L, ARMCX6, COL4A4, SFSWAP, RAD51C, TBXAS1, TTYH1,
TSPAN5, LOC100129361, S100PBP, SUGP2, DHX35, KRT10, DNAJC6, SPAG5, LILRB3, SLC16A1-AS1, CERCAM, UBAC1, PDCL3P4, MAN2B1, ZRANB2, ANKRD13A, ASAP3, ITIH4, EEF1E1, NELFE, GNL1, HAT1, ZNF420, LMAN2L, AMZ1,
PIM3, TMEM109, SCIMP, ODAD4, CENPN, PTTG1, ZNF773, HDAC5, ACACB, PIN1, THUMPD3-AS1, CASC3, H2AZ1, CMC2, LINC00999, HACE1, POC5, DGCR6, FAM171A1, SP4, LOC100287329, SNORA65, CDK2, COX7A1, GALNT18,
HK1, HRAS, FOXRED2, TSPYL4, HMGN2P46, TRIM52-AS1, PHLDB3, RAD1, AARS1, ZNF44, FTSJ3, CS, ASXL1, PHKG2, MIR1291, TTC21A, LOC90784, PYGM, MFN2, XRCC1, WDR5B, PTPN1, C9orf43, ILF3-DT, KLF12,
CD83, ATP2B1-AS1, CMSS1, RUVBL1, IFI27, ARMCX3-AS1, TAF1C, SNORD101, HECW2, B3GAT3, MYH10, NECTIN3, HSP90AB2P, OAT, SCYL1, ZNF286B, VARS1, RPS6KA5, LOC100630923, HERC6, FANCE, LOC100289361, SIRPA, FYTTD1, PDGFC,
ARL2BP, LYSMD2, SPINDOC, CATSPERG, KATNAL1, IFT172, SNORD45C, STX16, CTU2, LOC100507487, MYG1, LOC100653061, QRICH1, GMPS, ZBTB18, GNAI1, FICD, COL5A2, MAP4K2, LOC100130157, LOC100506844, TIMELESS, LINC00471, CLTCL1, EBF4,
CEP95, MIR635, MPHOSPH10, ZNF134, MRPL51, RING1, NXPH4, PLEKHO1, TMEM79, BAD, FIBP, TARS2, ALKBH6, FMNL3, HERC5, TIMM50, BAP1, KLHL5, SNORD14D, GZF1, TMEM65, TAMALIN, MYO5A, OSBPL1A, SEPTIN6,
RTEL1, PSMC5, ITGB1BP1, PIGW, DAPK1, ATP2B1, SLC16A6, CIP2A, SNHG1, MCM8, TMEM268, RAB24, OGFOD2, FAM20A, PLEKHH3, TEX9, HSPA13, HLA-DOB, ZDHHC2, IQCC, ATP6V1G2, MIR4754, FRMD6, ZNF346, NUDT6,
PPM1G, E2F1, ARAP3, GLUL, MEA1, TANC2, TNK2-AS1, PAPPA, TEX261, SNORA20, ZNF442, SHC4, TBC1D1, DPM1, NACA2, NASP, PALLD, DHX34, RUNX2, NR3C1, LOC100630918, ALG12, VCF2, CFAP221, SP140L,
DNM1L, GPRC5B, IL17RC, LRRC74BNL, LOC100506124, TUBGCP6, LOX, TCEA2, AAR2, OSER1, NOP58, ACSBG2, CEP250, RTL8B, SAMD14, CDCA5, ATPAF1, NFATC2, TMEM97, MAGED1
